Relations of Homo sapiens GALNT17 in MSigDB transcription factor motif sets, through Pathway Commons

GALNT17 has its expression controlled by LEF1; MYOD1; SP1.